Structure: superior reticular formation medial column
Species: Danio rerio
Database: Alliance of Genome Resources curated wild-type expression
Identifier: ZFA:0000593
Parent terms: is a brain nucleus; part of medial column
Aspect: zebrafish anatomy

Genes expressed here (7):
- adra2a (adrenoceptor alpha 2A): (Adult, immunohistochemistry) PMID:18300261
- csrp1a (cysteine and glycine rich protein 1a): (Adult, RNA in situ) PMID:22288476
- htr1aa (5-hydroxytryptamine receptor 1A a): (Larval:Protruding-mouth, RNA in situ) PMID:18839395
- mir133b (microRNA 133b): (Adult, RNA in situ) PMID:21447094
- mir219.1: (Larval:Day 5, RNA in situ) PMID:17711588
- mir34a (microRNA 34a): (Larval:Protruding-mouth, RNA in situ) PMID:17711588; (Adult, RNA in situ) PMID:17711588
- mt2 (metallothionein 2): (Adult, RNA in situ) PMID:26571427
